Organism: Homo sapiens
Source: Enrichr library Rummagene kinases
Set type: gene sets mined from supplementary tables of open-access papers
Resource: https://rummagene.com/

Genes (11):
TPM3, TP53, PPL, TRIM24, VCL, COP1, ARHGEF2, RABGAP1L, LMNA, CD74, QKI

Gene set: PMC7893124-main.nxml--NTRK1 NTRK1
Study: PMC7893124
